microRNA set: genitalia morphogenesis (GO:0035112)
Species: Homo sapiens
Database: miEAA, GO Annotations indirect mature

microRNAs (4):
- hsa-miR-155-5p
- hsa-miR-335-5p
- hsa-let-7i-5p
- hsa-miR-9-3p
